NSUN6 (Homo sapiens): relations recorded in MSigDB transcription factor motif sets

NSUN6 has its expression controlled by CEBPA; TFDP1.